Disease: Galloway-Mowat syndrome 9
Species: Homo sapiens
Database: Rat Genome Database disease ontology annotations
Description: A Galloway-Mowat syndrome characterized by onset of nephrotic syndrome with proteinuria in infancy or early childhood that has material basis in homozygous mutation in the GON7 gene on chromosome 14q32.
Identifier: DOID:0061292
Synonyms: GAMOS9
Parent terms: is a autosomal recessive disease; is a Galloway-Mowat syndrome
Evidence codes: IAGP association of genotype and phenotype

Genes annotated directly (1):
- GON7 (GON7 subunit of KEOPS complex): IAGP from ClinVar; IAGP from OMIM; IAGP from ClinVar PMID:25741868
